# regulation of protein metabolic process

Organism: Caenorhabditis elegans
Source: Gene Ontology annotations
Aspect: biological process
Evidence codes: IEA electronic annotation

Any process that modulates the frequency, rate or extent of the chemical reactions and pathways involving a protein.

Genes annotated directly: involved in, IEA (6):
pink-1, F25B5.5, gba-2, gba-4, gba-3, gba-1

Further genes annotated to more specific terms (195):
gei-17, ZC13.1, oga-1, mnk-1, mex-1, metl-5, wwp-1, bath-44, mig-23, let-363, Y38E10A.8, gld-1, jmjd-4, ced-4, ccch-1, acr-2, pie-1, R08E3.3, dap-1, ain-1, cdc-7, wdr-20, timp-1, ZC190.4, vit-6,
puf-9, mel-26, gcn-2, rpn-2, rack-1, mrpl-4, patr-1, dct-13, daf-16, mma-1, cdk-1, nos-1, gskl-1, cpi-2, let-23, gcn-1, dss-1, sma-6, mex-6, impt-1, gex-2, gla-3, fnci-1, lin-41, Y59C2A.2,
dcn-1, let-711, gsk-3, ain-2, rpn-1, K09C6.2, daf-2, rpl-13A, egc-2, rpn-3, nos-3, oma-1, oma-2, K09C6.8, uev-1, K08D12.3, fbf-2, ned-8, ctsa-3.1, msi-1, taco-1, eor-1, spop-1, larp-1, smg-4,
efk-1, ZK1236.1, ufd-2, pos-1, fbf-1, Y116A8C.20, ZK1010.2, nsun-1, puf-12, alx-1, bath-41, fbxl-4, secs-1, ncl-1, mrpl-13, mpk-1, mex-5, Y43B11AR.3, ctsa-4.1, rpl-5, eif-3.G, C44H4.6, F56A8.9, fem-3, ruvb-1,
unc-62, ssb-1, fog-2, metl-18, psme-3, vhp-1, F46H5.2, cpb-2, ife-2, sup-26, itm-2, zmp-2, R06F6.8, pek-1, abcf-3, pry-1, ubc-13, atx-3, K09C6.7, cima-1, kin-19, F22B8.7, Y116A8C.19, cdkr-3, F59E12.6,
ccch-2, bed-2, C28A5.6, ubh-4, wdr-48, ubxn-1, ubxn-2, fzr-1, ced-3, mxt-1, elks-1, C17G10.1, fib-1, gyf-1, acs-19, eif-3.K, ctsa-4.2, nck-1, zyg-1, mlk-1, moe-3, ZK512.4, cni-1, fzy-1, sma-4,
nipi-3, ifet-1, eif-3.B, nos-2, gls-1, sft-4, efsc-1, F44A2.5, mrpl-1, cpb-1, cand-1, cdr-2, C35D6.4, cpb-3, Y54G2A.18, cri-2, puf-6, T26E3.6, usp-14, sur-2, cgh-1, ccch-5, mex-3, gld-3, hecd-1,
daz-1, F38C2.7, bath-42, larp-5, ubxn-3, egl-45, Y60A9.3, zyg-11, pha-4, cdc-48.1, lin-23, C23G10.2, sao-1, mbk-2, swah-1, bath-40, kin-20, puf-8, cpl-1, F54B8.4

Identifier: GO:0051246
Synonyms: regulation of protein metabolism
Parent terms: is a regulation of macromolecule metabolic process; is a regulation of primary metabolic process
Regulates: regulates protein metabolic process
Child terms with annotated genes: regulation of translation (99); regulation of proteolysis (13); regulation of protein modification process (27); regulation of protein catabolic process (61); positive regulation of protein metabolic process (82); negative regulation of protein metabolic process (71); regulation of glycoprotein metabolic process (4); regulation of protein maturation (4)
